# ZNF510 (zinc finger protein 510)

Organism: Homo sapiens
Source: DoRothEA, low-confidence levels D and E
Confidence scale: A (highest, curated) to E (lowest, predicted from motifs or co-expression)

Confidence E, positive mode of regulation (277):
ABRAXAS1 ACVR2B ADNP AGO3 AKAP10 AKAP11 ALKBH8 ALMS1 ANKRD17 AP4E1 APPBP2 ARL14EP ARL6 ARSK ASB7 ASH1L ATF2 ATF7IP ATRX BBS10 BBX BICRAL BIRC6 BMI1 BPTF
BRAF BRWD1 CASP8AP2 CCDC66 CCDC93 CCP110 CDC40 CDK13 CDKN2AIP CEP162 CEP295 CEP350 CEP63 CEP68 CEP76 CGGBP1 CILK1 CMTR2 CNOT4 CNOT7 COX11 CRBN CREB1 CSPP1 CTDSPL2
DBT DCAF10 DCAF17 DHX40 DIS3L DPP8 DSTYK DTWD1 EFCAB7 EIF2AK2 ELF2 ELP2 EPC1 EPC2 ERCC6L2 ESCO1 FAM149B1 FAM8A1 FAN1 FBXO25 FNTA FRA10AC1 FXR1 GID4 GIN1
GIT2 GNPDA2 GOPC GPALPP1 GPATCH11 GPBP1L1 GTF3C3 GTPBP10 HELQ HELZ ICE1 ICE2 IFT74 JADE2 JMY KANSL1L KATNAL1 KIF27 KLHL20 KLHL28 KMT2A KMT5B KRCC1 KRIT1 LATS1
LCORL MARF1 MBLAC2 MCPH1 MIA3 MIMS2 MPHOSPH8 MSL2 MTERF1 MTO1 MTX3 NAA30 NCOR1 NIPBL NKAP NKAPD1 NSD3 ORC4 PAPOLG PCM1 PCMTD1 PHC3 PHF3 POLK POLR2M
PPHLN1 PPM1D PRDM2 PRIMPOL PRR14L PTAR1 PTCD2 PUM2 PURA R3HDM1 RBAK RBM41 RESF1 RNF146 RNF38 RO60 RPAP2 RPRD2 RSBN1 RSBN1L RSF1 RUFY2 SAMTOR SAP30L SCYL3
SENP1 SETD2 SETDB1 SIRT1 SKIC3 SMAD4 SMAD5 SMARCAD1 SMCR8 SNRNP48 SOS1 SP4 SREK1IP1 SWT1 TASOR THAP5 THAP6 THUMPD1 TLK2 TMEM245 TOGARAM1 TOPORS TRIM23 TRIM44 TRMT10B
TRPM7 TTC21B TTF1 TUBD1 TUT4 TYW3 UBN2 UBR2 UBXN7 UHMK1 UPF2 USF3 USP49 VIRMA WDFY3 WDR20 WDR48 YIPF4 ZBTB1 ZBTB26 ZBTB41 ZBTB44 ZC3H11A ZC3H14 ZC3H6
ZCCHC7 ZDHHC17 ZFP30 ZFP82 ZFP90 ZHX1 ZKSCAN5 ZMYM1 ZMYM4 ZNF112 ZNF132 ZNF134 ZNF14 ZNF140 ZNF148 ZNF17 ZNF175 ZNF180 ZNF181 ZNF189 ZNF197 ZNF214 ZNF225 ZNF227 ZNF230
ZNF24 ZNF253 ZNF260 ZNF268 ZNF280D ZNF286A ZNF322 ZNF329 ZNF347 ZNF354A ZNF354C ZNF37A ZNF383 ZNF397 ZNF398 ZNF41 ZNF420 ZNF445 ZNF461 ZNF470 ZNF507 ZNF525 ZNF527 ZNF546 ZNF550
ZNF555 ZNF567 ZNF568 ZNF569 ZNF570 ZNF583 ZNF585A ZNF585B ZNF595 ZNF614 ZNF615 ZNF616 ZNF623 ZNF626 ZNF638 ZNF644 ZNF721 ZNF761 ZNF766 ZNF776 ZNF790 ZNF816 ZNF829 ZNF845 ZNF91
ZSCAN12 ZZZ3
